Disease: glycoproteinosis
Species: Danio rerio
Database: Alliance of Genome Resources disease annotations
Description: A mucolipidosis that is characterized by a deficiency of the enzyme alpha-N -acetyl neuraminidase (sialidase).
Identifier: DOID:3343
Synonyms: cherry red spot myoclonus syndrome; ganglioside sialidase deficiency disease; mucolipidosis type III; pseudo-Hurler disease; pseudo-Hurler diseases; Pseudo Hurler Polydystrophy
Parent terms: is a mucolipidosis; is a carbohydrate metabolic disorder; is a Metabolic Bone Diseases; is a Lysosomal Storage Diseases, Nervous System
Child terms with annotated genes: microvillus inclusion disease (4); mucolipidosis II alpha/beta (1); mucolipidosis III alpha/beta (1); mucolipidosis III gamma (1)
Evidence codes: IEA electronic annotation

Associated genes (7):
- gnptg (N-acetylglucosamine-1-phosphate transferase subunit gamma): implicated via orthology, IEA based on GNPTG (Hsa)
- mcoln1a (mucolipin TRP cation channel 1a): implicated via orthology, IEA based on MCOLN1 (Hsa)
- mcoln1b (mucolipin TRP cation channel 1b): implicated via orthology, IEA based on MCOLN1 (Hsa), Trpml (Dme)
- mcoln2 (mucolipin TRP cation channel 2): implicated via orthology, IEA based on Trpml (Dme)
- mcoln3a (mucolipin TRP cation channel 3a): implicated via orthology, IEA based on Trpml (Dme)
- mcoln3b (mucolipin TRP cation channel 3b): implicated via orthology, IEA based on Trpml (Dme)
- neu1 (neuraminidase 1): implicated via orthology, IEA based on Neu1 (Mmu)

Further genes annotated to more specific terms (5):
- myo5ab (myosin VAb)
- cdc42 (cell division cycle 42)
- myo5b (myosin VB)
- gnptab (N-acetylglucosamine-1-phosphate transferase subunits alpha and beta)
- myo5aa (myosin VAa)
